Cholinergic neuron, Spinal cord
Homo sapiens, CellMarker 2.0

Cell Ontology: CL:0000108
Papers: Isolation of neural stem cells from the spinal cords of low temperature preserved abortuses. Journal of neuroscience methods 2006 (PMID 16682082)
Tissue: Spinal cord
Condition: normal

Marker genes (1):
- CHAT (choline O-acetyltransferase): experiment (PMID 16682082)
